microRNA set: ANKRD1
Species: Homo sapiens
Database: miEAA, miRTarBase mature

microRNAs (2):
- hsa-miR-181a-5p
- hsa-miR-375-3p
